Trafficking: vesicle targeting/fusion: ESCRT
Caenorhabditis elegans, WormCat

Genes (6):
- tsg-101 (Tumor susceptibility gene 101 protein)
- vps-28 (Vacuolar protein sorting-associated protein 28 homolog)
- vps-22 (Vacuolar-sorting protein SNF8)
- vps-25 (Vacuolar protein-sorting-associated protein 25)
- vps-36 (Vacuolar protein-sorting-associated protein 36)
- vps-37 (VPS37 C-terminal domain-containing protein)
